Gene set: hsa-miR-421
Species: Homo sapiens
Database: Harmonizome dataset MiRTarBase microRNA Targets
Description: microRNA 421. microRNAs (miRNAs) are short (20-24 nt) non-coding RNAs that are involved in post-transcriptional regulation of gene expression in multicellular organisms by affecting both the stability and translation of mRNAs. miRNAs are transcribed by RNA polymerase II as part of capped and polyadenylated primary transcripts (pri-miRNAs) that can be either protein-coding or non-coding. The primary transcript is cleaved by the Drosha ribonuclease III enzyme to produce an approximately 70-nt stem-loop precursor miRNA (pre-miRNA), which is further cleaved by the cytoplasmic Dicer ribonuclease to generate the mature miRNA and antisense miRNA star (miRNA*) products. The mature miRNA is incorporated into a RNA-induced silencing complex (RISC), which recognizes target mRNAs through imperfect base pairing with the miRNA and most commonly results in translational inhibition or destabilization of the target mRNA. The RefSeq represents the predicted microRNA stem-loop. [provided by RefSeq, Sep 2009] (NCBI Entrez Gene Database, 693122)
Link: http://mirtarbase.mbc.nctu.edu.tw/php/detail.php?mirtid=MIRT001103
Set type: microRNA
Association: target gene-microRNA associations from low-throughput or high-throughput microRNA targeting studies
Measurement: association by data aggregation

Genes (143):
- NCDN (neurochondrin)
- NCAPG (non-SMC condensin I complex subunit G)
- LARS2 (leucyl-tRNA synthetase 2, mitochondrial)
- TSR1 (TSR1 ribosome maturation factor)
- DOK4 (docking protein 4)
- RAB11FIP1 (RAB11 family interacting protein 1)
- NDC1 (NDC1 transmembrane nucleoporin)
- POLR2D (RNA polymerase II subunit D)
- MAPK8 (mitogen-activated protein kinase 8)
- ATM (ATM serine/threonine kinase)
- RAB2B (RAB2B, member RAS oncogene family)
- HTT (huntingtin)
- SFXN1 (sideroflexin 1)
- TRIM27 (tripartite motif containing 27)
- GID8 (GID complex subunit 8 homolog)
- EEF1A1 (eukaryotic translation elongation factor 1 alpha 1)
- NXPE3 (neurexophilin and PC-esterase domain family member 3)
- P3H4 (prolyl 3-hydroxylase family member 4 (inactive))
- RASL10B (RAS like family 10 member B)
- CD46 (CD46 molecule)
- SRSF7 (serine and arginine rich splicing factor 7)
- AP3B1 (adaptor related protein complex 3 subunit beta 1)
- ZNF280C (zinc finger protein 280C)
- COPA (coat protein complex I subunit alpha)
- CDC37 (cell division cycle 37, HSP90 cochaperone)
- CASP2 (caspase 2)
- INPP4A (inositol polyphosphate-4-phosphatase type I A)
- AMZ2 (archaelysin family metallopeptidase 2)
- ATP6V0C (ATPase H+ transporting V0 subunit c)
- CBX7 (chromobox 7)
- LMCD1 (LIM and cysteine rich domains 1)
- CTC1 (CST telomere replication complex component 1)
- PAXBP1 (PAX3 and PAX7 binding protein 1)
- PHLPP2 (PH domain and leucine rich repeat protein phosphatase 2)
- DNAJC27 (DnaJ heat shock protein family (Hsp40) member C27)
- CEBPB (CCAAT enhancer binding protein beta)
- SLC25A6 (solute carrier family 25 member 6)
- VAPA (VAMP associated protein A)
- MIS18BP1 (MIS18 binding protein 1)
- RPL26L1 (ribosomal protein L26 like 1)
- SKIC3 (SKI3 subunit of superkiller complex)
- AFF4 (ALF transcription elongation factor 4)
- MCFD2 (multiple coagulation factor deficiency 2, ER cargo receptor complex subunit)
- ZNF30 (zinc finger protein 30)
- HADHA (hydroxyacyl-CoA dehydrogenase trifunctional multienzyme complex subunit alpha)
- FAT2 (FAT atypical cadherin 2)
- CD276 (CD276 molecule)
- FAM32A (family with sequence similarity 32 member A)
- CEP57 (centrosomal protein 57)
- NR6A1 (nuclear receptor subfamily 6 group A member 1)
- ATXN2L (ataxin 2 like)
- CREBZF (CREB/ATF bZIP transcription factor)
- EIF4G2 (eukaryotic translation initiation factor 4 gamma 2)
- SEPTIN2 (septin 2)
- NSL1 (NSL1 component of MIS12 kinetochore complex)
- NPM1 (nucleophosmin 1)
- AGO1 (argonaute RISC component 1)
- NR3C1 (nuclear receptor subfamily 3 group C member 1)
- NIPBL (NIPBL cohesin loading factor)
- PSME1 (proteasome activator subunit 1)
- GID4 (GID complex subunit 4 homolog)
- RALGAPB (Ral GTPase activating protein non-catalytic subunit beta)
- DUSP3 (dual specificity phosphatase 3)
- LIN7C (lin-7 cell polarity scaffold C)
- CREBRF (CREB3 regulatory factor)
- PHKA1 (phosphorylase kinase regulatory subunit alpha 1)
- HSP90AA1 (heat shock protein 90 alpha family class A member 1)
- ATG2B (autophagy related 2B)
- PPARGC1A (PPARG coactivator 1 alpha)
- RBMXL1 (RBMX like 1)
- SLC66A1 (solute carrier family 66 member 1)
- RPS18 (ribosomal protein S18)
- SLIT1 (slit guidance ligand 1)
- SRPRA (SRP receptor subunit alpha)
- SENP7 (SUMO specific peptidase 7)
- SREK1IP1 (SREK1 interacting protein 1)
- MRPL38 (mitochondrial ribosomal protein L38)
- DUS3L (dihydrouridine synthase 3 like)
- RBBP7 (RB binding protein 7, chromatin remodeling factor)
- SLC9A6 (solute carrier family 9 member A6)
- DDX20 (DEAD-box helicase 20)
- FHIP2A (FHF complex subunit HOOK interacting protein 2A)
- ZXDA (zinc finger X-linked duplicated A)
- TUBA1B (tubulin alpha 1b)
- PABIR1 (PP2A Aalpha (PPP2R1A) and B55A (PPP2R2A) interacting phosphatase regulator 1)
- PRCC (proline rich mitotic checkpoint control factor)
- FAM168B (family with sequence similarity 168 member B)
- GRK6 (G protein-coupled receptor kinase 6)
- LBR (lamin B receptor)
- GCSH (glycine cleavage system protein H)
- PPP1R13B (protein phosphatase 1 regulatory subunit 13B)
- DDX3X (DEAD-box helicase 3 X-linked)
- GFOD2 (Gfo/Idh/MocA-like oxidoreductase domain containing 2)
- RNF138 (ring finger protein 138)
- LIMS1 (LIM zinc finger domain containing 1)
- PCNX4 (pecanex 4)
- CDC42SE2 (CDC42 small effector 2)
- MLXIP (MLX interacting protein)
- USO1 (USO1 vesicle transport factor)
- EIF4A1 (eukaryotic translation initiation factor 4A1)
- MSL3 (MSL complex subunit 3)
- PARP10 (poly(ADP-ribose) polymerase family member 10)
- CNOT1 (CCR4-NOT transcription complex subunit 1)
- RAB26 (RAB26, member RAS oncogene family)
- RPS10 (ribosomal protein S10)
- RIF1 (replication timing regulatory factor 1)
- GAREM2 (GRB2 associated regulator of MAPK1 subtype 2)
- CMAS (cytidine monophosphate N-acetylneuraminic acid synthetase)
- DFFB (DNA fragmentation factor subunit beta)
- RHOB (ras homolog family member B)
- DDX39A (DExD-box helicase 39A)
- TAF9 (TATA-box binding protein associated factor 9)
- DNAJC16 (DnaJ heat shock protein family (Hsp40) member C16)
- COPRS (coordinator of PRMT5 and differentiation stimulator)
- RND3 (Rho family GTPase 3)
- TMEM109 (transmembrane protein 109)
- SRP9 (signal recognition particle 9)
- ISY1 (ISY1 spliceosome associated protein)
- CAP1 (cyclase associated actin cytoskeleton regulatory protein 1)
- PPP2CB (protein phosphatase 2 catalytic subunit beta)
- ZNF678 (zinc finger protein 678)
- H4C15 (H4 clustered histone 15)
- ZFP36L2 (ZFP36 like 2 zinc finger CCCH-type)
- RPL18A (ribosomal protein L18a)
- ZMYND8 (zinc finger MYND-type containing 8)
- RANBP2 (RAN binding protein 2)
- EIF3K (eukaryotic translation initiation factor 3 subunit K)
- MTHFD2 (methylenetetrahydrofolate dehydrogenase (NADP+ dependent) 2, methenyltetrahydrofolate cyclohydrolase)
- ARB2A (ARB2 cotranscriptional regulator A)
- RGMB (repulsive guidance molecule BMP co-receptor b)
- FBXO11 (F-box protein 11)
- FKBP8 (FKBP prolyl isomerase 8)
- OTUD1 (OTU deubiquitinase 1)
- AHNAK (AHNAK nucleoprotein)
- ACOT9 (acyl-CoA thioesterase 9)
- PRR7 (proline rich 7, synaptic)
- SMCHD1 (structural maintenance of chromosomes flexible hinge domain containing 1)
- RASAL1 (RAS protein activator like 1)
- ITPK1 (inositol-tetrakisphosphate 1-kinase)
- RHOBTB2 (Rho related BTB domain containing 2)
- ZC3H7B (zinc finger CCCH-type containing 7B)
- SPECC1L (sperm antigen with calponin homology and coiled-coil domains 1 like)
- BLTP2 (bridge-like lipid transfer protein family member 2)
